Wdfy1
Mus musculus, miEAA, miRTarBase mature

microRNAs (5):
- mmu-miR-129-1-3p
- mmu-miR-129-2-3p
- mmu-miR-201-5p
- mmu-miR-3064-5p
- mmu-miR-3085-3p
